R406
Homo sapiens, DSigDB

Evidence: kinase inhibitor profiling, Kinome Scan panel

Targets (203):
- AAK1: Kd 410.0 nM
- ABL1: Kd 390.0 nM; Kd 630.0 nM; Kd 670.0 nM; Kd 170.0 nM
- ABL2: Kd 720.0 nM
- ALK: Kd 240.0 nM
- ANKK1: Kd 330.0 nM
- AURKA: Kd 160.0 nM
- AURKB: Kd 110.0 nM
- AURKC: Kd 41.0 nM
- AXL: Kd 82.0 nM
- BLK: Kd 25.0 nM
- BMPR1B: Kd 720.0 nM
- BMX: Kd 180.0 nM
- BRAF: Kd 380.0 nM; Kd 240.0 nM
- BTK (Bruton tyrosine kinase): Kd 190.0 nM
- CAMK1: Kd 230.0 nM
- CAMK1D: Kd 200.0 nM
- CAMK1G: Kd 460.0 nM
- CAMK2G: Kd 920.0 nM
- CDK17: Kd 330.0 nM
- CHUK: Kd 120.0 nM
- CIT (citron rho-interacting serine/threonine kinase): Kd 440.0 nM
- CLK4: Kd 360.0 nM
- COQ8B: Kd 64.0 nM
- CSF1R: Kd 31.0 nM
- CSK (C-terminal Src kinase): Kd 160.0 nM
- CSNK2A1 (casein kinase 2 alpha 1): Kd 64.0 nM
- CSNK2A2: Kd 14.0 nM
- DAPK1: Kd 55.0 nM
- DAPK2: Kd 62.0 nM
- DAPK3: Kd 13.0 nM
- DCLK3 (doublecortin like kinase 3): Kd 600.0 nM
- DDR1: Kd 9.3 nM
- DDR2: Kd 43.0 nM
- DYRK1A (dual specificity tyrosine phosphorylation regulated kinase 1A): Kd 260.0 nM
- DYRK2 (dual specificity tyrosine phosphorylation regulated kinase 2): Kd 470.0 nM
- EGFR: Kd 560.0 nM; Kd 250.0 nM; Kd 340.0 nM; Kd 300.0 nM
- EIF2AK2: Kd 180.0 nM
- EIF2AK4: Kd 3.3 nM
- EPHA1: Kd 67.0 nM
- EPHA2 (EPH receptor A2): Kd 140.0 nM
- EPHA3: Kd 360.0 nM
- EPHA4: Kd 150.0 nM
- EPHA5: Kd 860.0 nM
- EPHA6: Kd 120.0 nM
- EPHA7: Kd 39.0 nM
- EPHB1 (EPH receptor B1): Kd 390.0 nM
- EPHB2: Kd 880.0 nM
- EPHB4 (EPH receptor B4): Kd 600.0 nM
- EPHB6: Kd 310.0 nM
- ERBB4: Kd 600.0 nM
- FER: Kd 130.0 nM
- FES: Kd 200.0 nM
- FGFR1: Kd 44.0 nM
- FGFR2: Kd 73.0 nM
- FGFR3: Kd 56.0 nM; Kd 67.0 nM
- FGFR4 (fibroblast growth factor receptor 4): Kd 350.0 nM
- FGR: Kd 33.0 nM
- FLT1: Kd 16.0 nM
- FLT3: Kd 0.68 nM; Kd 0.54 nM; Kd 4.4 nM; Kd 1.5 nM
- FLT4: Kd 9.1 nM
- FRK: Kd 68.0 nM
- FYN: Kd 28.0 nM
- GAK: Kd 250.0 nM
- GRK1: Kd 870.0 nM
- GRK4: Kd 450.0 nM
- GSK3B: Kd 120.0 nM
- HCK: Kd 150.0 nM
- HIPK1: Kd 820.0 nM
- IKBKB: Kd 71.0 nM
- IKBKE: Kd 13.0 nM
- IRAK1: Kd 9.7 nM
- IRAK3: Kd 11.0 nM
- IRAK4: Kd 140.0 nM
- ITK: Kd 400.0 nM
- JAK1: Kd 21.0 nM
- JAK2 (Janus kinase 2): Kd 3.5 nM
- JAK3: Kd 36.0 nM
- KDR: Kd 40.0 nM
- KIT: Kd 11.0 nM; Kd 410.0 nM; Kd 5.6 nM; Kd 3.5 nM
- LCK: Kd 30.0 nM
- LIMK1: Kd 620.0 nM
- LRRK2: Kd 36.0 nM; Kd 27.0 nM
- LTK: Kd 800.0 nM
- LYN (LYN proto-oncogene, Src family tyrosine kinase): Kd 26.0 nM
- MAP2K1: Kd 320.0 nM
- MAP2K2: Kd 730.0 nM
- MAP2K3: Kd 100.0 nM
- MAP2K4: Kd 200.0 nM
- MAP2K5 (mitogen-activated protein kinase kinase 5): Kd 41.0 nM
- MAP2K6: Kd 480.0 nM
- MAP3K10 (mitogen-activated protein kinase kinase kinase 10): Kd 3.8 nM
- MAP3K11: Kd 11.0 nM
- MAP3K19: Kd 67.0 nM
- MAP3K2: Kd 94.0 nM
- MAP3K3: Kd 150.0 nM
- MAP3K4: Kd 840.0 nM
- MAP3K7 (mitogen-activated protein kinase kinase kinase 7): Kd 49.0 nM
- MAP3K9: Kd 4.3 nM
- MAP4K2: Kd 670.0 nM
- MAPK10: Kd 37.0 nM
- MAPK12 (mitogen-activated protein kinase 12): Kd 390.0 nM
- MAPK13: Kd 690.0 nM
- MAPK15: Kd 640.0 nM
- MAPK8: Kd 38.0 nM
- MAPK9: Kd 47.0 nM
- MARK1: Kd 270.0 nM
- MARK2: Kd 280.0 nM
- MARK4: Kd 89.0 nM
- MERTK (MER proto-oncogene, tyrosine kinase): Kd 170.0 nM
- MET: Kd 230.0 nM; Kd 280.0 nM; Kd 760.0 nM
- MKNK1: Kd 230.0 nM
- MKNK2: Kd 130.0 nM
- MST1R: Kd 470.0 nM
- MUSK: Kd 100.0 nM
- MYLK4: Kd 810.0 nM
- NEK1: Kd 170.0 nM
- NEK11 (NIMA related kinase 11): Kd 170.0 nM
- NEK2: Kd 260.0 nM
- NEK3 (NIMA related kinase 3): Kd 170.0 nM
- NEK5: Kd 13.0 nM
- NEK6: Kd 6.3 nM
- NEK7: Kd 11.0 nM
- NEK9: Kd 16.0 nM
- NIM1K: Kd 660.0 nM
- NTRK1: Kd 170.0 nM
- NTRK2: Kd 900.0 nM
- NTRK3 (neurotrophic receptor tyrosine kinase 3): Kd 570.0 nM
- NUAK1: Kd 75.0 nM
- NUAK2: Kd 65.0 nM
- PAK1: Kd 260.0 nM
- PAK2: Kd 340.0 nM
- PAK3: Kd 690.0 nM
- PAK4: Kd 96.0 nM
- PAK5 (p21 (RAC1) activated kinase 5): Kd 69.0 nM
- PAK6: Kd 310.0 nM
- PDGFRA: Kd 60.0 nM
- PDGFRB: Kd 3.3 nM
- PDPK1 (3-phosphoinositide dependent protein kinase 1): Kd 120.0 nM
- PHKG2: Kd 940.0 nM
- PI4KB: Kd 930.0 nM
- PIP4K2C: Kd 120.0 nM
- PIP5K1C (phosphatidylinositol-4-phosphate 5-kinase type 1 gamma): Kd 130.0 nM
- PKN1: Kd 660.0 nM
- PLK1 (polo like kinase 1): Kd 830.0 nM
- PLK2: Kd 34.0 nM
- PLK3: Kd 5.1 nM
- PLK4: Kd 4.2 nM
- PRKAA1: Kd 300.0 nM
- PRKAA2: Kd 750.0 nM
- PRKACA: Kd 600.0 nM
- PRKACB: Kd 510.0 nM
- PTK2: Kd 250.0 nM
- PTK2B: Kd 29.0 nM
- PTK6: Kd 360.0 nM
- RAF1: Kd 840.0 nM
- RET: Kd 4.1 nM; Kd 3.1 nM; Kd 2.2 nM
- RIOK1: Kd 340.0 nM
- RIOK3 (RIO kinase 3): Kd 210.0 nM
- RIPK2: Kd 970.0 nM
- RIPK4: Kd 220.0 nM
- ROCK1: Kd 590.0 nM
- ROCK2: Kd 560.0 nM
- ROS1: Kd 29.0 nM
- RPS6KA1: Kd 490.0 nM
- RPS6KA4: Kd 44.0 nM
- RPS6KA5: Kd 150.0 nM
- SBK1: Kd 93.0 nM
- SBK3: Kd 190.0 nM
- SIK1: Kd 53.0 nM
- SIK2: Kd 78.0 nM
- SLK: Kd 33.0 nM
- SRC: Kd 8.4 nM
- SRMS: Kd 610.0 nM
- SRPK1: Kd 590.0 nM
- SRPK3: Kd 400.0 nM
- STK10: Kd 70.0 nM
- STK16: Kd 1.7 nM
- STK17A: Kd 32.0 nM
- STK17B: Kd 9.2 nM
- STK33: Kd 970.0 nM
- STK36: Kd 230.0 nM
- SYK: Kd 19.0 nM
- TAOK1: Kd 490.0 nM
- TAOK2: Kd 640.0 nM
- TBK1: Kd 23.0 nM
- TEK: Kd 310.0 nM
- TESK1: Kd 360.0 nM
- TGFBR2: Kd 330.0 nM
- TIE1: Kd 76.0 nM
- TLK1: Kd 490.0 nM
- TLK2: Kd 380.0 nM
- TNK1: Kd 25.0 nM
- TNK2: Kd 70.0 nM
- TNNI3K: Kd 310.0 nM
- TSSK1B: Kd 1000.0 nM
- TXK: Kd 140.0 nM
- TYK2: Kd 190.0 nM
- ULK1: Kd 14.0 nM
- ULK2: Kd 19.0 nM
- ULK3: Kd 7.1 nM
- WEE1: Kd 890.0 nM
- YES1: Kd 35.0 nM
- ZAP70: Kd 21.0 nM
